positive regulation of ceramide biosynthetic process
Sus scrofa, Gene Ontology annotations

Any process that activates or increases the frequency, rate or extent of ceramide biosynthetic process.

Identifier: GO:2000304
Synonyms: positive regulation of ceramide anabolism; positive regulation of ceramide biosynthesis; positive regulation of ceramide formation; positive regulation of ceramide synthesis
Parent terms: is a positive regulation of sphingolipid biosynthetic process; is a regulation of ceramide biosynthetic process
Regulates: positively regulates ceramide biosynthetic process
Aspect: biological process
Evidence codes: IBA biological aspect of ancestor; IEA electronic annotation

Genes annotated directly (4):
- ENPP7 (ectonucleotide pyrophosphatase/phosphodiesterase 7): involved in, IEA
- PLA2G6 (phospholipase A2 group VI): involved in, IBA
- SIRT3 (sirtuin 3): involved in, IEA
- SPHK2 (sphingosine kinase 2): involved in, IEA
